diacylglycerol binding
Xenopus laevis, Gene Ontology annotations

Binding to a diacylglycerol, a diester of glycerol and two fatty acids.

Identifier: GO:0019992
Parent terms: is a lipid binding
Aspect: molecular function
Evidence codes: IEA electronic annotation; ISS sequence or structural similarity

Genes annotated directly (2):
- unc13c.L (unc-13 homolog C L homeolog): enables, IEA
- fitm2.L (fat storage-inducing transmembrane protein 2 L homeolog): enables, ISS
